non-syndromic X-linked intellectual disability 99
Homo sapiens, Alliance of Genome Resources disease annotations

A non-syndromic X-linked intellectual disability characterized by developmental delay, hypotonia, and variable behavioral abnormalities that has material basis in hemizygous mutation in the USP9X gene on chromosome Xp11.4.

Identifier: DOID:0112026
Synonyms: MRX99; XLID99; X-linked intellectual developmental disorder 99; X-linked intellectual disability 99; X-linked mental retardation 99
Parent terms: is a non-syndromic X-linked intellectual disability; is a X-linked recessive disease
Evidence codes: IAGP association of genotype and phenotype

Associated genes (1):
- USP9X (ubiquitin specific peptidase 9 X-linked): implicated, IAGP
